# Schilbach-Rott syndrome ORPHA:2353

Organism: Homo sapiens
Source: Enrichr library Orphanet Augmented 2021
Set type: genes associated with a disease
Resource: http://www.orphadata.org/

Genes (101):
- ABI2 (abl interactor 2)
- ACVR2B (activin A receptor type 2B)
- ADAM22 (ADAM metallopeptidase domain 22)
- ADCYAP1R1 (ADCYAP receptor type I)
- ADGRB2 (adhesion G protein-coupled receptor B2)
- ADGRB3 (adhesion G protein-coupled receptor B3)
- ADGRL1 (adhesion G protein-coupled receptor L1)
- ADGRL3 (adhesion G protein-coupled receptor L3)
- AGAP1 (ArfGAP with GTPase domain, ankyrin repeat and PH domain 1)
- ARHGEF25 (Rho guanine nucleotide exchange factor 25)
- ASTN1 (astrotactin 1)
- ASXL3 (ASXL transcriptional regulator 3)
- AXIN2 (axin 2)
- B3GAT1 (beta-1,3-glucuronyltransferase 1)
- BCL9 (BCL9 transcription coactivator)
- BRSK2 (BR serine/threonine kinase 2)
- BSN (bassoon presynaptic cytomatrix protein)
- CACNA1B (calcium voltage-gated channel subunit alpha1 B)
- CACNA2D2 (calcium voltage-gated channel auxiliary subunit alpha2delta 2)
- CADPS (calcium dependent secretion activator)
- CAMKV (CaM kinase like vesicle associated)
- CCDC136 (coiled-coil domain containing 136)
- CDON (cell adhesion associated, oncogene regulated)
- CELF3 (CUGBP Elav-like family member 3)
- CELSR2 (cadherin EGF LAG seven-pass G-type receptor 2)
- CHD7 (chromodomain helicase DNA binding protein 7)
- CHGA (chromogranin A)
- CLIP3 (CAP-Gly domain containing linker protein 3)
- CLVS2 (clavesin 2)
- CNTFR (ciliary neurotrophic factor receptor)
- CNTN2 (contactin 2)
- CRB2 (crumbs cell polarity complex component 2)
- CSRNP3 (cysteine and serine rich nuclear protein 3)
- CXXC4 (CXXC finger protein 4)
- DAB1 (DAB adaptor protein 1)
- DLG3 (discs large MAGUK scaffold protein 3)
- ENTREP2 (endosomal transmembrane epsin interactor 2)
- FAM171A1 (family with sequence similarity 171 member A1)
- FZD3 (frizzled class receptor 3)
- GDAP1L1 (ganglioside induced differentiation associated protein 1 like 1)
- GNAO1 (G protein subunit alpha o1)
- GOLGA2P7 (GOLGA2 pseudogene 7)
- GPM6B (glycoprotein M6B)
- GRIA4 (glutamate ionotropic receptor AMPA type subunit 4)
- GRID2 (glutamate ionotropic receptor delta type subunit 2)
- HECTD4 (HECT domain E3 ubiquitin protein ligase 4)
- JPH3 (junctophilin 3)
- KCNC1 (potassium voltage-gated channel subfamily C member 1)
- KCNQ2 (potassium voltage-gated channel subfamily Q member 2)
- KIF1A (kinesin family member 1A)
- KIF5A (kinesin family member 5A)
- KIF5C (kinesin family member 5C)
- KMT2A (lysine methyltransferase 2A)
- LINGO1 (leucine rich repeat and Ig domain containing 1)
- LRRC4B (leucine rich repeat containing 4B)
- LRRTM1 (leucine rich repeat transmembrane neuronal 1)
- LSAMP (limbic system associated membrane protein)
- MAPK4 (mitogen-activated protein kinase 4)
- MCF2L (MCF.2 cell line derived transforming sequence like)
- MPP2 (MAGUK p55 scaffold protein 2)
- MTA3 (metastasis associated 1 family member 3)
- MYT1 (myelin transcription factor 1)
- NCAN (neurocan)
- NEO1 (neogenin 1)
- NLGN4X (neuroligin 4 X-linked)
- NRXN1 (neurexin 1)
- PDZD4 (PDZ domain containing 4)
- PHF21B (PHD finger protein 21B)
- PIANP (PILR alpha associated neural protein)
- PLCG1 (phospholipase C gamma 1)
- POGZ (pogo transposable element derived with ZNF domain)
- PRRC2B (proline rich coiled-coil 2B)
- PSIP1 (PC4 and SRSF1 interacting protein 1)
- PTCH1 (patched 1)
- PTPRS (protein tyrosine phosphatase receptor type S)
- PURG (purine rich element binding protein G)
- RALGPS1 (Ral GEF with PH domain and SH3 binding motif 1)
- RIMBP2 (RIMS binding protein 2)
- RNF157 (ring finger protein 157)
- SALL2 (spalt like transcription factor 2)
- SEMA5B (semaphorin 5B)
- SEMA6A (semaphorin 6A)
- SEMA6D (semaphorin 6D)
- SHISA6 (shisa family member 6)
- SLC35F1 (solute carrier family 35 member F1)
- SNAP91 (synaptosome associated protein 91)
- STXBP5L (syntaxin binding protein 5L)
- SYT2 (synaptotagmin 2)
- TET1 (tet methylcytosine dioxygenase 1)
- TMEM151B (transmembrane protein 151B)
- TNKS (tankyrase)
- TSPAN11 (tetraspanin 11)
- TUB (TUB bipartite transcription factor)
- VANGL2 (VANGL planar cell polarity protein 2)
- WNK2 (WNK lysine deficient protein kinase 2)
- ZDHHC22 (zDHHC palmitoyltransferase 22)
- ZNF423 (zinc finger protein 423)
- ZNF507 (zinc finger protein 507)
- ZNF536 (zinc finger protein 536)
- ZNF608 (zinc finger protein 608)
- ZSWIM5 (zinc finger SWIM-type containing 5)
